Substantia innominata
Mus musculus, Enrichr library Allen Brain Atlas

Set type: genes expressed above or below the brain average in a brain structure
Resource: http://www.brain-map.org/

Up-regulated or higher (301):
Aadac, Acer3, Adcy4, Adcy5, Adora2a, Alk, Alppl2, Ap2m1, Apln, Apol6, Aqp2, Arg2, Arl13b, Atg4a, Avil, Bbs10, Bcl11b, Bcr, C11ORF52, C15ORF52, C1qc, C4ORF47, C6ORF165, Calr3, Cbr3,
Ccdc154, Cd200r1, Cd5, Cdc42ep2, Cdc42ep3, Cdh4, Cdo1, Cep63, Cetn2, Cga, Chad, Chmp1b, Chn2, Chrm4, Clca2, Cldnd2, Clip4, Cog8, Cpa3, Cpne5, Crabp1, Crisp2, Cstf3, CYP3A7, Dcaf17,
Dcbld1, Ddah1, Ddb2, Dgat2, Dhcr7, Dlx6, Dnai1, Dock10, Drc11, Drd1, Drd2, Drd3, Drd5, E2f2, Eaf2, Ebf4, Ecel1, Edn1, Eefsec, Efhc2, Egln2, Elfn1, Elmo1, Emx1, Entpd1,
Eps8l1, Erlin1, Ezr, F2rl1, Fbxo48, Ffar3, Filip1, Fis1, FLJ22184, Flrt3, Foxl1, Frmd8, Gabrd, Gabrg1, Gad1, Gad2, Gadd45b, Galr1, Garin1b, Gata3, Gbx1, Gcnt3, Get3, Gnal, Gpc5,
Gpr149, Gpr6, Gpr83, Gpr88, Gprin3, Gtf2h1, Gtf3a, Gtf3c5, Gucy1a1, Hexb, Hhipl1, Hirip3, Hoxb8, Htr1b, Htr5a, Htr7, Iapp, Il36g, Inf2, Insyn2a, Irak3, Isl1, Isoc1, Itgb1bp1, Kazn,
Kcna5, Kcnj4, Kcnk2, Kcnq5, Kif18a, Klhl10, Klhl5, Kprp, Krt15, Lck, Lhx6, Lingo3, Lmo1, Lrrc55, Lrrk2, Ltbr, Lypd1, Magi3, Mchr1, Mef2a, Megf10, Meis2, Mepce, Mia2, Mmp12,
Mn1, Morn3, Mrgprx2, Mybph, Myl6b, Nanos1, Ncaph, Ndst4, Ngfr, Ninl, Nphp1, Npy2r, Nr0b1, Nr1i3, Nr2c1, Ntn1, Ntrk1, Nts, Nup93, Nusap1, Ocm, Opn1sw, Oprd1, Oprk1, Otof,
Otop3, Otud7b, Papolb, Pard3, Parp3, Pbld1, Pbx3, Pcdhga7, Pde10a, Pde3a, Pde7b, Pde8b, Pdyn, Pglyrp1, Phactr1, Phka1, Pirt, Pnpla1, Polr1g, Ppp1r2, Ppwd1, Prkar2b, Prrt4, Prss46, Psapl1,
Ptf1a, Ptgs1, Pttg1ip, Rab3b, Rad17, Rala, Rarb, Rasd2, Rasgrp2, Rbm6, Rem2, Retreg1, Rgs2, Rgs20, Rgs9, Rhoh, Ric8b, Riok2, Robo1, Ror2, Ror1, Rps6ka4, Rps6ka5, Rrad, Rragd, Rrp36,
S100pbp, Scn5a, Selplg, Sema3c, Sema5b, Serpina9, Sertad4, Sftpd, Sh2d5, Sh3rf2, Slc10a1, Slc10a4, Slc13a5, Slc17a8, Slc18a3, Slc1a7, Slc22a1, SLC22A24, Slc32a1, Slc34a3, Slc35d3, Slc39a2, Slc4a11, Slc5a2, Slc6a1,
Slpi, Smc5, Smg5, Smpd3, Snx20, Snx25, Sowaha, Spata13, Spats1, Spc24, Spryd4, Strn, Syce1, Syde2, Syt6, Sytl5, Tac2, Tacr1, Tacr3, Tbc1d16, Tbc1d8, Tcerg1, Tcerg1l, Tcf21, Tecta,
Tesc, Tfap2e, Tmem164, Tmem219, Tmem239, Tmem65, Tmtc1, Tnni1, Tns4, Tomm70a, Trim26, Trim50, Trp73, Tyrp1, Ufsp1, Vamp2, Vwc2l, Wdpcp, Wfs1, Wnt2, Wnt3a, Zbed3, ZNF189, ZNF444, Zswim6

Down-regulated or lower (300):
Grp, Aard, Abcg8, Adam11, Adamts12, Adamts2, Adamtsl2, Adcyap1, Adgrv1, Aifm3, Ak4, Akr7a5, Aldh7a1, Alg1, Anxa11, Anxa4, Anxa9, Dao, Arhgap17, Arid5a, Arid5b, Asb5, Atm, Best1, Bmal1,
Bmp5, Brsk2, C10ORF88, C12ORF66, C15ORF43, C16ORF90, C17ORF53, C17ORF98, C1QTNF9B, C8ORF76, Cacna1s, Cars1, Cavin4, Ccdc78, Ccdc89, Ccdc90b, Ccdc97, Ccr6, Cd63, Cdan1, Cdca4, Cdhr4, Cdk5rap2, Cebpg, Cflar,
Cgnl1, Chek2, Cib4, Cldn9, CLEC18B, Clint1, Cnn3, Cntn4, Cog5, Col4a5, Col5a3, Cr1l, Crkl, Ctif, Cubn, Cxcl3, Cys1, Dand5, Ddx3x, Decr2, Dmxl1, Dnase1l1, Drc2, Dydc2, Ehd2,
Ehmt2, Eif3k, Elovl2, Eml3, Ephb3, Errfi1, Etfb, Ets1, Exosc4, Eya4, Fam185a, Fam8a1, Fanci, Fbxl17, Fgf13, Fgf23, Fsip1, Fsip2, Fth1, Fzd2, Gabra6, Gfral, Gga3, Glis3, Gpr179,
Gpr180, Grm2, Hdac4, Hdac7, Hdhd3, Hecw1, Hexim2, Cpd, Hoxc4, Id1, Ift46, Ift54, Ift81, Igfbp5, Ing3, Ints11, Intu, Iqcj, Itch, Itga8, Itgad, Jak3, Jrkl, Kat8, Kcnj3,
Kcnj8, Kctd21, Kctd3, Kdm4c, Klhl14, Klhl34, Klrb1, Krt31, Laptm4a, Lat, Lepr, Lgals1, Lgi4, Lig3, LOC100507656, LOC102723899, Lztfl1, Marchf11, Marco, Mars2, Mast1, Mast4, Matcap1, Mavs, Mipol1,
Mmaa, Mpzl3, Msl1, Mtch2, Mthfsd, Myb, Myo1e, Myof, Nap1l3, Nbeal2, Ndufaf2, Nek8, Nfatc2ip, Nid1, Nkd1, Nmnat1, Nol10, Nrn1, Nsd3, Nsun6, Nubp2, Oasl2, Or4b1, Or52d1, Osr1,
P2ry14, Pabir2, Pak1ip1, Pak4, Parva, Pbxip1, Pcdhb6, Pcnx3, Pdcl2, Pdpn, Pgc, Phf20, Phldb2, Pigc, Pigp, Pik3ap1, Pilra, Pin1, Pkd2l1, Pla2g7, Plg, Plxdc1, Pnliprp1, Polh, Polr2a,
Pou2af3, Ppfibp2, Ppp1r3d, Prdm5, Prkaa1, Prodh2, Prom2, Prpf40b, Prph2, Prr23a1, Prss58, Psma5, Psme3, Pstpip1, Pus7l, Rab20, Rab38, Rabgap1, Rel, Rem1, Rhbdf1, Rhbg, Rhof, Rhoj, Rhpn1,
Ribc2, Rin3, Rnf144a, Rps10, S100a4, Sall3, Sall4, Scgb3a1, Sec24b, Septin2, Serpinb12, Setx, Sgpl1, Sh2d4b, Slc16a9, Slc22a2, Slc22a4, Slc27a3, Slc2a2, Slc38a12, Slc67a1, Slc7a13, Slit2, Snn, Snrnp35,
Spef1, Sprr1a, Ssna1, St3gal6, Suds3, Tapt1, Tbc1d8b, Tbx22, Me1, Tead1, Terf2, Tg, Thsd4, Tle6, Tlx2, Tmem150c, Tmem214, Tmem74, Tom1l1, Tonsl, Trmu, Ttc38, Ttll8, Tubal3, Tubd1,
Tymp, Tyw2, Uap1l1, Ubqln3, Ubxn11, Uchl5, Upf2, Usp53, Utp3, Vamp3, Veph1, Vit, Vps13a, Vsig10, Wdr77, Xrra1, Yars2, Zbtb4, Zcchc2, Zdhhc16, Zdhhc21, Zmat3, ZNF395, ZNF519, ZNF566
